Organism: Homo sapiens
Source: Harmonizome
Gene-disease associations sourced from curated repositories, GWAS catalogues, animal models and the scientific literature

## Papillorenal Syndrome With Macular Abnormalities
Genes: PAX2

## Vanishing Twin Syndrome
Genes: AGRP, ARTN

## Stenotrophomonas Maltophilia Bacteremia
Genes: ALB, CRP

## Laurence-Moon Syndrome
OMIM mapping confirmed by DO. [SN]. (Human Disease Ontology, DOID_1930)
Genes: PNPLA6

## Idiopathic Extrahepatic Biliary Atresia
Genes: HAMP

## Splenic Sequestration
Genes: SCD

## Complete Paraplegia
Genes: CCT6A, HTR3A, MMP2

## Myeloid Metaplasia
Genes: BCR, CD34, JAK2

## Atypical Pneumonia
Genes: MBL2, SARS1, SARS2

## Ventricular Hypoplasia
underdevelopment or reduced size, usually due to a reduced number of cells, of one or both of the two lower chambers of the heart (Mammalian Phenotype Ontology, MP_0000279)
Genes: PROX1

## Acquired Communicating Hydrocephalus
Genes: NHERF1

## Benign Cyst Of Ovary
Genes: DSC3

## Desmoplastic Infantile Astrocytoma
Genes: BRAF, DIAPH2, HDAC6, LIF, PTPN11

## Idiopathic Parathyroidism
Genes: GNAS, MMP13, PTH

## Osler-Rendu-Weber Syndrome
Genes: ACVRL1, ENG, FLT1, SLPI

## Alpha-2-Antiplasmin Deficiency
Genes: SERPINF1, SERPINF2

## Congenital Absence Of Both Testes
Genes: AMH, NR5A1, SRY

## Glucose Phosphate Isomerase Deficiency
Genes: GPI, HAMP

## Low Grade Central Osteosarcoma
Genes: CDK4, MDM2

## Acute Toxic Hepatitis
Genes: CTLA4

## Acute Bronchitis
Genes: DNAH11, HDAC2, LOC105371045

## Anemia Hemoglobin
Genes: ALB, ASXL1, BOC, CRP, IFNL3, JAK2

## Fibrous Body
Genes: GH1, POU1F1, SLC20A1

## Severe [Duchenne] Muscular Dystrophy
Genes: DMD

## Bifid Ureter
Incomplete duplication of the ureter. (Human Phenotype Ontology, HP_0030037)
Genes: COL18A1, FIBP, PBX1, PORCN

## Anemia, Perinatal Hemolytic, Fatal Or Near-Fatal
Genes: SPTB

## Facet Joint Arthrosis
Genes: ESR1

## Pyridoxamine 5-Prime-Phosphate Oxidase Deficiency
Genes: PDXP, PLP1, PNPO, PRDX5, PTHLH

## Collagenosis, Familial Reactive Perforating
Genes: ASCL1, FGFR3, HLA-B, HLA-DQB1, HLA-DRB1

## Bruck Syndrome
Genes: COL1A1, FKBP10, PLOD2, VDR


Collection: DisGeNET Gene-Disease Associations
